PMC4090166-pone.0102079.s006.docx-0-MTOR MTOR
Homo sapiens, Enrichr library Rummagene kinases

Study: PMC4090166
Set type: gene sets mined from supplementary tables of open-access papers
Resource: https://rummagene.com/

Genes (45):
TRIM29, NCOR2, PCDHB8, SLC1A2, PRDM12, TSNAXIP1, RRP1B, NEDD4L, SLC16A3, PNMA8A, RXFP1, RARS1, SPG7, MYH6, WDR19, SMURF1, RTKN2, PCDHB13, NR1H2, PRAG1, SDCBP2, ABCB9, NLGN2, MYO3A, PALLD,
TIFA, PDIK1L, PTPRR, PLA1A, THOC2, PACS2, TRRAP, OR10S1, NSD3, RIOK3, SMG9, NOTUM, RFX3, SLAMF1, NLRP5, ZSCAN2, YWHAG, NFASC, TRIO, PIK3AP1
